Organism: Homo sapiens
Source: Harmonizome dataset NURSA Protein Complexes
Set type: protein complex
Association: protein-protein complex associations by identification of protein in complex recovered using IP-MS
Measurement: protein complex by immuno-precipitation followed by mass spectrometry

Genes (174):
CCT3, EIF4A1, HSP90AB1, MAGED2, UBAP2L, MAD1L1, TRIM28, HNRNPM, GRB10, IPO7, CDK4, SUGT1, PUM1, KPNB1, NACC1, NUDC, MSH2, PCBP2, HSPA1B, C4B, CUL2, RFC2, VIM, CUL5, HSPB1,
TKT, DES, CHD8, PHGDH, TTC7A, PPIA, KIF2C, YWHAG, SPAG5, TUBB, DIAPH3, EEF1A1, COPG1, AHNAK, EEF1A2, HYCC2, HSP90AA1, MAPK4, LPA, EIF4A2, IARS1, TUBB2A, LMNA, HYCC1, TUBA1C,
WDR5, UBR5, CLTCL1, PDXDC1, TRIP13, ZNF598, TIMM44, HSPA2, CEP97, EIF4H, AHSA1, IQGAP1, RAVER1, WRNIP1, CCT2, PKM, VARS1, CCT4, CNOT1, OXSR1, DNM2, STIP1, CLASP2, EIF4G1, TUBA3E,
GIGYF2, ACTG2, PFKP, GTF2I, PCBP1, RANBP9, MON2, SEC23B, ANXA2, UBA52, UBQLN4, DDX5, PI4KAP2, QARS, TUBAL3, KARS1, SEC23A, HSPA8, DDX39A, PLEC, HNRNPU, PRRC2C, EFTUD2, KIF1B, SEC16A,
ATN1, AMBRA1, TUBB7P, ACTG1, SLC46A3, KIF23, ATXN10, COPZ1, HSPA1L, DDX17, PCMTD1, CSE1L, ZBTB34, LILRB5, CDC42EP4, PSME3, CSTA, SEC24A, EPPK1, SAR1A, PSMD2, CLTC, CAPNS1, NELFA, DSP,
CCAR2, HCFC1, DDB1, CDC42BPA, CKAP5, TARDBP, API5, MSH4, KANK4, IGFBP3, FASN, MTA2, CCT7, RRN3, EPRS1, TMPO, RBBP5, SEC14L5, GAPDH, HSPA6, HSPD1, EIF4A3, PLIN3, GAK, TUBB6,
PI4KA, RBM6, TUBB4B, MATR3, NDRG1, GATAD2A, ACAD11, ARFGAP2, LRRC40, SEC24B, PLOD3, GALNT8, CLASP1, GCN1, KIF11, HSPA5, RACGAP1, SQSTM1, HNRNPK, NUP153, FLYWCH2, DCD, PARP1, NCAPG

Set: BL3348 (ATN1)
